Gene list: carcinoma, hepatocellular; lcc - liver cell carcinoma; liver neoplasms
Species: Homo sapiens
Database: Harmonizome dataset GAD Gene-Disease Associations
Description: disease cluster belonging to disease group cancer (Genetic Association Database)
Set type: disease
Association: gene-disease associations curated from genetic association studies
Measurement: genetic association by data aggregation from genome-wide association and other genetic association studies

Genes (33):
- NAT2 (N-acetyltransferase 2)
- ERCC5 (ERCC excision repair 5, endonuclease)
- STAT1 (signal transducer and activator of transcription 1)
- XRCC1 (X-ray repair cross complementing 1)
- TP53 (tumor protein p53)
- CYP2E1 (cytochrome P450 family 2 subfamily E member 1)
- MDM2 (MDM2 proto-oncogene)
- IGFBP3 (insulin like growth factor binding protein 3)
- GSTP1 (glutathione S-transferase pi 1)
- IL10 (interleukin 10)
- TNF (tumor necrosis factor)
- IGF2 (insulin like growth factor 2)
- XPC (XPC complex subunit, DNA damage recognition and repair factor)
- HFE (homeostatic iron regulator)
- SERPINA1 (serpin family A member 1)
- IL1RN (interleukin 1 receptor antagonist)
- IGF1 (insulin like growth factor 1)
- GSTA1 (glutathione S-transferase alpha 1)
- CCND1 (cyclin D1)
- GSTM3 (glutathione S-transferase mu 3)
- GSTT1 (glutathione S-transferase theta 1)
- GSTM1 (glutathione S-transferase mu 1)
- MTHFR (methylenetetrahydrofolate reductase)
- INS (insulin)
- IGF1R (insulin like growth factor 1 receptor)
- UGT1A7 (UDP glucuronosyltransferase family 1 member A7)
- AR (androgen receptor)
- TYMS (thymidylate synthetase)
- ALDH2 (aldehyde dehydrogenase 2 family member)
- OGG1 (8-oxoguanine DNA glycosylase)
- IGF2R (insulin like growth factor 2 receptor)
- HIF1A (hypoxia inducible factor 1 subunit alpha)
- IL1B (interleukin 1 beta)
